Organism: Macaca mulatta
Source: Gene Ontology annotations
Aspect: biological process
Evidence codes: IEA electronic annotation

Genes annotated directly (1):
- NPHP3 (nephrocystin 3): involved in, IEA

GO term: determination of intestine left/right asymmetry
Determination of the asymmetric location of the intestine loops with respect to the left and right halves of the organism.
Identifier: GO:0071908
Parent terms: is a determination of digestive tract left/right asymmetry
